Prp19 complex
Nakaseomyces glabratus CBS 138, Gene Ontology annotations

A protein complex consisting of Prp19 and associated proteins that is involved in the transition from the precatalytic spliceosome to the activated form that catalyzes step 1 of splicing, and which remains associated with the spliceosome through the second catalytic step. It is widely conserved, found in both yeast and mammals, though the exact composition varies. In S. cerevisiae, it contains Prp19p, Ntc20p, Snt309p, Isy1p, Syf2p, Cwc2p, Prp46p, Clf1p, Cef1p, and Syf1p.

Identifier: GO:0000974
Parent terms: is a protein-containing complex
Aspect: cellular component
Evidence codes: IEA electronic annotation

Genes annotated directly: part of, IEA (4):
- CAGL0E01023g
- CAGL0J03630g
- CAGL0L07458g
- SMD2 (mRNA splicing protein SMD2)
